Organism: Homo sapiens
Source: miEAA, MNDR precursor

microRNAs (545):
hsa-let-7a-1, hsa-let-7a-2, hsa-let-7a-3, hsa-let-7b, hsa-let-7c, hsa-let-7d, hsa-let-7e, hsa-let-7f-1, hsa-let-7f-2, hsa-let-7g, hsa-let-7i, hsa-mir-1-1, hsa-mir-1-2, hsa-mir-100, hsa-mir-101-1, hsa-mir-101-2, hsa-mir-103a-1, hsa-mir-103a-2, hsa-mir-103b-1, hsa-mir-103b-2, hsa-mir-105-1, hsa-mir-105-2, hsa-mir-106a, hsa-mir-106b, hsa-mir-107,
hsa-mir-10a, hsa-mir-10b, hsa-mir-1179, hsa-mir-1180, hsa-mir-1181, hsa-mir-1183, hsa-mir-1202, hsa-mir-1207, hsa-mir-122, hsa-mir-1224, hsa-mir-1227, hsa-mir-1228, hsa-mir-1229, hsa-mir-1231, hsa-mir-1233-1, hsa-mir-1233-2, hsa-mir-1234, hsa-mir-1236, hsa-mir-124-1, hsa-mir-124-2, hsa-mir-124-3, hsa-mir-1245a, hsa-mir-1245b, hsa-mir-1246, hsa-mir-1247,
hsa-mir-1249, hsa-mir-1256, hsa-mir-1258, hsa-mir-125a, hsa-mir-125b-1, hsa-mir-125b-2, hsa-mir-126, hsa-mir-1260a, hsa-mir-1266, hsa-mir-127, hsa-mir-1271, hsa-mir-1273c, hsa-mir-1275, hsa-mir-128-1, hsa-mir-128-2, hsa-mir-1285-1, hsa-mir-1285-2, hsa-mir-1286, hsa-mir-1287, hsa-mir-129-1, hsa-mir-129-2, hsa-mir-1290, hsa-mir-1293, hsa-mir-1296, hsa-mir-1297,
hsa-mir-1299, hsa-mir-1301, hsa-mir-1302-1, hsa-mir-1302-2, hsa-mir-1302-3, hsa-mir-1302-4, hsa-mir-1302-5, hsa-mir-1302-6, hsa-mir-1302-7, hsa-mir-1302-8, hsa-mir-1303, hsa-mir-1305, hsa-mir-130a, hsa-mir-130b, hsa-mir-132, hsa-mir-1322, hsa-mir-1323, hsa-mir-133a-1, hsa-mir-133a-2, hsa-mir-134, hsa-mir-135a-1, hsa-mir-135a-2, hsa-mir-135b, hsa-mir-136, hsa-mir-137,
hsa-mir-138-1, hsa-mir-138-2, hsa-mir-139, hsa-mir-140, hsa-mir-141, hsa-mir-142, hsa-mir-143, hsa-mir-144, hsa-mir-145, hsa-mir-1469, hsa-mir-146a, hsa-mir-146b, hsa-mir-1471, hsa-mir-147a, hsa-mir-147b, hsa-mir-148a, hsa-mir-148b, hsa-mir-149, hsa-mir-150, hsa-mir-151a, hsa-mir-151b, hsa-mir-152, hsa-mir-153-1, hsa-mir-153-2, hsa-mir-154,
hsa-mir-155, hsa-mir-15a, hsa-mir-15b, hsa-mir-16-1, hsa-mir-16-2, hsa-mir-17, hsa-mir-181a-1, hsa-mir-181a-2, hsa-mir-181b-1, hsa-mir-181b-2, hsa-mir-181c, hsa-mir-181d, hsa-mir-182, hsa-mir-1827, hsa-mir-183, hsa-mir-184, hsa-mir-185, hsa-mir-186, hsa-mir-187, hsa-mir-188, hsa-mir-18a, hsa-mir-18b, hsa-mir-1909, hsa-mir-190a, hsa-mir-190b,
hsa-mir-191, hsa-mir-1915, hsa-mir-192, hsa-mir-193a, hsa-mir-193b, hsa-mir-194-1, hsa-mir-194-2, hsa-mir-195, hsa-mir-196a-1, hsa-mir-196a-2, hsa-mir-196b, hsa-mir-197, hsa-mir-198, hsa-mir-199a-1, hsa-mir-199a-2, hsa-mir-199b, hsa-mir-19a, hsa-mir-19b-1, hsa-mir-19b-2, hsa-mir-200a, hsa-mir-200b, hsa-mir-200c, hsa-mir-202, hsa-mir-204, hsa-mir-205,
hsa-mir-208a, hsa-mir-208b, hsa-mir-20a, hsa-mir-20b, hsa-mir-21, hsa-mir-210, hsa-mir-211, hsa-mir-2110, hsa-mir-212, hsa-mir-214, hsa-mir-215, hsa-mir-216a, hsa-mir-216b, hsa-mir-217, hsa-mir-218-1, hsa-mir-218-2, hsa-mir-22, hsa-mir-221, hsa-mir-222, hsa-mir-223, hsa-mir-224, hsa-mir-2355, hsa-mir-23a, hsa-mir-23b, hsa-mir-24-1,
hsa-mir-24-2, hsa-mir-25, hsa-mir-26a-1, hsa-mir-26a-2, hsa-mir-26b, hsa-mir-27a, hsa-mir-27b, hsa-mir-28, hsa-mir-2861, hsa-mir-296, hsa-mir-297, hsa-mir-298, hsa-mir-299, hsa-mir-29a, hsa-mir-29b-1, hsa-mir-29b-2, hsa-mir-29c, hsa-mir-300, hsa-mir-301a, hsa-mir-301b, hsa-mir-302a, hsa-mir-302b, hsa-mir-302c, hsa-mir-302d, hsa-mir-302e,
hsa-mir-302f, hsa-mir-30a, hsa-mir-30b, hsa-mir-30c-1, hsa-mir-30c-2, hsa-mir-30d, hsa-mir-30e, hsa-mir-31, hsa-mir-3130-1, hsa-mir-3130-2, hsa-mir-3148, hsa-mir-3151, hsa-mir-3163, hsa-mir-3179-1, hsa-mir-3179-2, hsa-mir-3179-3, hsa-mir-3186, hsa-mir-3196, hsa-mir-32, hsa-mir-320a, hsa-mir-320b-1, hsa-mir-320b-2, hsa-mir-320c-1, hsa-mir-320c-2, hsa-mir-320d-1,
hsa-mir-320d-2, hsa-mir-320e, hsa-mir-323a, hsa-mir-323b, hsa-mir-324, hsa-mir-325, hsa-mir-326, hsa-mir-328, hsa-mir-329-1, hsa-mir-329-2, hsa-mir-330, hsa-mir-331, hsa-mir-335, hsa-mir-337, hsa-mir-338, hsa-mir-339, hsa-mir-33a, hsa-mir-33b, hsa-mir-340, hsa-mir-342, hsa-mir-345, hsa-mir-346, hsa-mir-34a, hsa-mir-34b, hsa-mir-34c,
hsa-mir-361, hsa-mir-362, hsa-mir-363, hsa-mir-365a, hsa-mir-365b, hsa-mir-367, hsa-mir-369, hsa-mir-370, hsa-mir-371a, hsa-mir-372, hsa-mir-373, hsa-mir-374a, hsa-mir-374b, hsa-mir-375, hsa-mir-376a-1, hsa-mir-376a-2, hsa-mir-376b, hsa-mir-376c, hsa-mir-377, hsa-mir-378a, hsa-mir-378b, hsa-mir-378c, hsa-mir-378d-1, hsa-mir-378d-2, hsa-mir-378e,
hsa-mir-378f, hsa-mir-378g, hsa-mir-378h, hsa-mir-378i, hsa-mir-379, hsa-mir-381, hsa-mir-382, hsa-mir-383, hsa-mir-384, hsa-mir-3940, hsa-mir-409, hsa-mir-410, hsa-mir-411, hsa-mir-421, hsa-mir-422a, hsa-mir-423, hsa-mir-424, hsa-mir-425, hsa-mir-4257, hsa-mir-429, hsa-mir-4306, hsa-mir-431, hsa-mir-432, hsa-mir-433, hsa-mir-448,
hsa-mir-449a, hsa-mir-449b, hsa-mir-449c, hsa-mir-450a-1, hsa-mir-450a-2, hsa-mir-450b, hsa-mir-451a, hsa-mir-451b, hsa-mir-452, hsa-mir-454, hsa-mir-455, hsa-mir-483, hsa-mir-484, hsa-mir-485, hsa-mir-487a, hsa-mir-487b, hsa-mir-488, hsa-mir-489, hsa-mir-490, hsa-mir-491, hsa-mir-492, hsa-mir-493, hsa-mir-494, hsa-mir-495, hsa-mir-497,
hsa-mir-498, hsa-mir-499a, hsa-mir-499b, hsa-mir-500a, hsa-mir-500b, hsa-mir-501, hsa-mir-502, hsa-mir-503, hsa-mir-504, hsa-mir-505, hsa-mir-506, hsa-mir-507, hsa-mir-508, hsa-mir-509-1, hsa-mir-509-2, hsa-mir-509-3, hsa-mir-510, hsa-mir-511, hsa-mir-512-1, hsa-mir-512-2, hsa-mir-513a-1, hsa-mir-513a-2, hsa-mir-513b, hsa-mir-513c, hsa-mir-514a-1,
hsa-mir-514a-2, hsa-mir-514a-3, hsa-mir-515-1, hsa-mir-515-2, hsa-mir-516a-1, hsa-mir-516a-2, hsa-mir-516b-1, hsa-mir-516b-2, hsa-mir-517a, hsa-mir-517c, hsa-mir-518a-1, hsa-mir-518a-2, hsa-mir-518b, hsa-mir-518c, hsa-mir-518e, hsa-mir-518f, hsa-mir-519a-1, hsa-mir-519a-2, hsa-mir-519b, hsa-mir-519c, hsa-mir-519d, hsa-mir-519e, hsa-mir-520a, hsa-mir-520b, hsa-mir-520c,
hsa-mir-520d, hsa-mir-520e, hsa-mir-520f, hsa-mir-520g, hsa-mir-520h, hsa-mir-521-1, hsa-mir-521-2, hsa-mir-522, hsa-mir-523, hsa-mir-524, hsa-mir-525, hsa-mir-526a-1, hsa-mir-526a-2, hsa-mir-526b, hsa-mir-527, hsa-mir-532, hsa-mir-539, hsa-mir-542, hsa-mir-544a, hsa-mir-544b, hsa-mir-545, hsa-mir-548a-1, hsa-mir-548a-2, hsa-mir-548a-3, hsa-mir-548b,
hsa-mir-548c, hsa-mir-548d-1, hsa-mir-548d-2, hsa-mir-550a-1, hsa-mir-550a-2, hsa-mir-550a-3, hsa-mir-550b-1, hsa-mir-550b-2, hsa-mir-551a, hsa-mir-552, hsa-mir-557, hsa-mir-561, hsa-mir-564, hsa-mir-567, hsa-mir-569, hsa-mir-570, hsa-mir-571, hsa-mir-572, hsa-mir-574, hsa-mir-575, hsa-mir-577, hsa-mir-582, hsa-mir-583, hsa-mir-584, hsa-mir-589,
hsa-mir-590, hsa-mir-591, hsa-mir-592, hsa-mir-593, hsa-mir-595, hsa-mir-596, hsa-mir-598, hsa-mir-599, hsa-mir-600, hsa-mir-601, hsa-mir-602, hsa-mir-603, hsa-mir-605, hsa-mir-608, hsa-mir-610, hsa-mir-611, hsa-mir-612, hsa-mir-614, hsa-mir-615, hsa-mir-616, hsa-mir-617, hsa-mir-619, hsa-mir-621, hsa-mir-622, hsa-mir-624,
hsa-mir-625, hsa-mir-627, hsa-mir-628, hsa-mir-629, hsa-mir-630, hsa-mir-632, hsa-mir-633, hsa-mir-635, hsa-mir-636, hsa-mir-637, hsa-mir-638, hsa-mir-640, hsa-mir-641, hsa-mir-642a, hsa-mir-642b, hsa-mir-646, hsa-mir-647, hsa-mir-648, hsa-mir-650, hsa-mir-652, hsa-mir-654, hsa-mir-655, hsa-mir-657, hsa-mir-658, hsa-mir-659,
hsa-mir-660, hsa-mir-661, hsa-mir-662, hsa-mir-663a, hsa-mir-663b, hsa-mir-668, hsa-mir-671, hsa-mir-675, hsa-mir-7-1, hsa-mir-7-2, hsa-mir-7-3, hsa-mir-708, hsa-mir-711, hsa-mir-718, hsa-mir-744, hsa-mir-758, hsa-mir-760, hsa-mir-765, hsa-mir-766, hsa-mir-767, hsa-mir-769, hsa-mir-873, hsa-mir-874, hsa-mir-885, hsa-mir-9-1,
hsa-mir-9-2, hsa-mir-9-3, hsa-mir-922, hsa-mir-92a-1, hsa-mir-92a-2, hsa-mir-92b, hsa-mir-93, hsa-mir-933, hsa-mir-935, hsa-mir-938, hsa-mir-941-1, hsa-mir-941-3, hsa-mir-941-4, hsa-mir-942, hsa-mir-944, hsa-mir-95, hsa-mir-96, hsa-mir-98, hsa-mir-99a, hsa-mir-99b

microRNA set: Demyelinating disease
